# potassium channel activity

Organism: Bos taurus
Source: Gene Ontology annotations
Aspect: molecular function
Evidence codes: IBA biological aspect of ancestor; IEA electronic annotation; ISA sequence alignment; ISS sequence or structural similarity

Enables the energy-independent facilitated diffusion of a potassium ion through a transmembrane aqueous pore or channel.

Genes annotated directly (8):
- KCNK1 (potassium two pore domain channel subfamily K member 1): enables, IEA; ISS
- TMEM38A (transmembrane protein 38A): enables, IEA; ISS; IBA
- TMEM38B (transmembrane protein 38B): enables, IEA; ISS; IBA
- KCNMA1 (potassium calcium-activated channel subfamily M alpha 1): enables, ISA PMID:8973172
- ABCC9 (ATP binding cassette subfamily C member 9): contributes to, IBA
- TMEM175 (transmembrane protein 175): enables, IEA; ISS
- PKD2 (polycystin 2, transient receptor potential cation channel): enables, IBA
- AQP1 (aquaporin 1): enables, ISS

Genes annotated directly: enables, IEA (26):
- KCNJ1 (potassium inwardly rectifying channel subfamily J member 1)
- KCNK10 (potassium two pore domain channel subfamily K member 10)
- KCNK4 (potassium two pore domain channel subfamily K member 4)
- A0AAF6YHR7
- MCOLN1 (mucolipin TRP cation channel 1)
- KCNMB2 (potassium calcium-activated channel subfamily M regulatory beta subunit 2)
- KCNQ4 (potassium voltage-gated channel subfamily Q member 4)
- KCNK12 (potassium two pore domain channel subfamily K member 12)
- KCNK5 (potassium two pore domain channel subfamily K member 5)
- KCNQ5 (potassium voltage-gated channel subfamily Q member 5)
- KCNQ3 (potassium voltage-gated channel subfamily Q member 3)
- KCNK3 (potassium two pore domain channel subfamily K member 3)
- TRPM5 (transient receptor potential cation channel subfamily M member 5)
- KCNK18 (potassium two pore domain channel subfamily K member 18)
- KCNQ2 (potassium voltage-gated channel subfamily Q member 2)
- KCNJ13 (potassium inwardly rectifying channel subfamily J member 13)
- KCNK13 (potassium two pore domain channel subfamily K member 13)
- KCNN4 (potassium calcium-activated channel subfamily N member 4)
- ABCC8 (ATP binding cassette subfamily C member 8)
- KCNK6 (potassium two pore domain channel subfamily K member 6)
- KCNK2 (potassium two pore domain channel subfamily K member 2)
- KCNK7 (potassium two pore domain channel subfamily K member 7)
- KCNK15 (potassium two pore domain channel subfamily K member 15)
- KCNK9 (potassium two pore domain channel subfamily K member 9)
- KCNK17 (potassium two pore domain channel subfamily K member 17)
- KCNK16 (potassium two pore domain channel subfamily K member 16)

Further genes annotated to more specific terms (81):
CCDC51, CNGA4, GRIK3, GRIK4, GRIK5, HCN1, HCN2, HCN3, HCN4, KCNA1, KCNA10, KCNA2, KCNA3, KCNA4, KCNA5, KCNA6, KCNA7, KCNAB1, KCNAB2, KCNAB3, KCNB1, KCNB2, KCNC1, KCNC2, KCNC3,
KCNC4, KCND1, KCND2, KCND3, KCNE1, KCNE2, KCNE3, KCNE4, KCNE5, KCNF1, KCNG1, KCNG2, KCNG3, KCNG4, KCNH1, KCNH2, KCNH3, KCNH4, KCNH5, KCNH6, KCNH7, KCNH8, KCNJ10, KCNJ11, KCNJ12,
KCNJ14, KCNJ15, KCNJ16, KCNJ2, KCNJ3, KCNJ4, KCNJ5, KCNJ6, KCNJ8, KCNJ9, KCNMB1, KCNMB3, KCNMB4, KCNN1, KCNN2, KCNN3, KCNQ1, KCNS1, KCNS2, KCNS3, KCNT1, KCNT2, KCNV1, KCNV2, LRRC26,
LRRC38, LRRC55, PKD2L1, SCN2B, SNAP25, TMEM43

Identifier: GO:0005267
Parent terms: is a monoatomic cation channel activity; is a potassium ion transmembrane transporter activity
Child terms with annotated genes: intracellular sodium-activated potassium channel activity (2); voltage-gated potassium channel activity (88); calcium-activated potassium channel activity (11); kainate selective glutamate receptor activity (3); potassium ion leak channel activity (13); mitochondrial ATP-gated potassium channel activity (1); mechanosensitive potassium channel activity (2)
